Relations of Homo sapiens KCNMB2 in curated interaction databases, through Pathway Commons

KCNMB2 interacts with ANKRD13A (BioGRID) [PMID 33961781]; ANKRD13D (BioGRID) [PMID 33961781]; APP (BioGRID) [PMID 21832049]; ATP1A3 (BioGRID) [PMID 33961781]; CALR (BioGRID) [PMID 8666824]; HTT (IntAct) [PMID 32814053]; KCNMA1 (IntAct) [PMID 22710124]; MSRA (BioGRID) [PMID 33961781]; NR3C1 (BioGRID) [PMID 31182584]; RO60 (BioGRID) [PMID 8666824]; STARD3 (BioGRID) [PMID 33961781]; TK1 (BioGRID) [PMID 33961781]; TMEM160 (BioGRID) [PMID 33961781]; UBE3C (BioGRID) [PMID 33961781]; WFS1 (IntAct) [PMID 32814053].